# ionotropic glutamate receptor binding

Organism: Canis lupus familiaris
Source: Gene Ontology annotations
Aspect: molecular function
Evidence codes: IBA biological aspect of ancestor; IEA electronic annotation

Binding to an ionotropic glutamate receptor. Ionotropic glutamate receptors bind glutamate and exert an effect through the regulation of ion channels.

Genes annotated directly: enables, IEA (9):
- CDK5 (cyclin dependent kinase 5)
- CDK5R1 (cyclin dependent kinase 5 regulatory subunit 1)
- DLG1 (discs large MAGUK scaffold protein 1)
- DLG2 (discs large MAGUK scaffold protein 2)
- DLG4 (discs large MAGUK scaffold protein 4)
- GNAS (GNAS complex locus)
- LOC483087 (disks large homolog 3-like)
- NEDD4 (NEDD4 E3 ubiquitin protein ligase)
- NSF (N-ethylmaleimide sensitive factor, vesicle fusing ATPase)

Genes annotated directly: enables, IBA; IEA (6):
- DLG3 (discs large MAGUK scaffold protein 3)
- SHANK1 (SH3 and multiple ankyrin repeat domains 1)
- NETO1 (neuropilin and tolloid like 1)
- SHANK3 (SH3 and multiple ankyrin repeat domains 3)
- SHANK2 (SH3 and multiple ankyrin repeat domains 2)
- NETO2 (neuropilin and tolloid like 2)

Identifier: GO:0035255
Parent terms: is a glutamate receptor binding
